# anemia

Organism: Xenopus laevis
Source: Alliance of Genome Resources disease annotations
Evidence codes: IEA electronic annotation

A hematopoietic system disease that is characterized by a decrease in the normal number of red blood cells.

Associated genes (61):
- birc5l.L (baculoviral IAP repeat-containing 5 like L homeolog): marker via orthology, IEA based on BIRC5 (Hsa)
- gh1.S (growth hormone 1 S homeolog): implicated via orthology, IEA based on GH1 (Hsa)
- tf.S (transferrin S homeolog): implicated via orthology, IEA based on TF (Hsa)
- il1b.S (interleukin 1 beta S homeolog): marker via orthology, IEA based on IL1B (Hsa)
- ephx1.L (epoxide hydrolase 1, microsomal (xenobiotic) L homeolog): implicated via orthology, IEA based on EPHX1 (Hsa)
- gstt1.L (glutathione S-transferase theta 1 L homeolog): marker via orthology, IEA based on GSTT1 (Hsa) | implicated via orthology, IEA based on GSTT1 (Hsa)
- vcam1.L (vascular cell adhesion molecule 1 L homeolog): marker via orthology, IEA based on VCAM1 (Hsa)
- ephx1.S (epoxide hydrolase 1, microsomal (xenobiotic) S homeolog): implicated via orthology, IEA based on EPHX1 (Hsa)
- epo.L (erythropoietin L homeolog): marker via orthology, IEA based on EPO (Hsa)
- g6pd.L (glucose-6-phosphate dehydrogenase L homeolog): implicated via orthology, IEA based on G6PD (Hsa)
- rbsn.L (rabenosyn, RAB effector L homeolog): implicated via orthology, IEA based on RBSN (Hsa)
- tert.L (telomerase reverse transcriptase L homeolog): marker via orthology, IEA based on TERT (Hsa)
- gstm1.S (glutathione S-transferase mu 1 S homeolog): implicated via orthology, IEA based on GSTM1 (Hsa)
- ercc1.L (excision repair cross-complementation group 1 L homeolog): implicated via orthology, IEA based on ERCC1 (Hsa)
- tet2.L (tet methylcytosine dioxygenase 2 L homeolog): marker via orthology, IEA based on TET2 (Hsa)
- mthfr.L (methylenetetrahydrofolate reductase (NAD(P)H) L homeolog): implicated via orthology, IEA based on MTHFR (Hsa)
- hk1.L (hexokinase 1 L homeolog): implicated via orthology, IEA based on HK1 (Hsa)
- gdf15.L (growth differentiation factor 15 L homeolog): marker via orthology, IEA based on GDF15 (Hsa)
- tnfrsf1a.L (TNF receptor superfamily member 1A L homeolog): marker via orthology, IEA based on TNFRSF1A (Hsa)
- c3.S (complement C3 S homeolog): marker via orthology, IEA based on C3 (Hsa)
- c3.L (complement C3 L homeolog): marker via orthology, IEA based on C3 (Hsa)
- ybx1.S (Y-box binding protein 1 S homeolog): marker via orthology, IEA based on YBX1 (Hsa)
- hk1.S (hexokinase 1 S homeolog): implicated via orthology, IEA based on HK1 (Hsa)
- tet2.S (tet methylcytosine dioxygenase 2 S homeolog): marker via orthology, IEA based on TET2 (Hsa)
- birc5.L (baculoviral IAP repeat containing 5 L homeolog): marker via orthology, IEA based on BIRC5 (Hsa)
- vcam1.S (vascular cell adhesion molecule 1 S homeolog): marker via orthology, IEA based on VCAM1 (Hsa)
- epo.S (erythropoietin S homeolog): marker via orthology, IEA based on EPO (Hsa)
- itpa.L (inosine triphosphatase L homeolog): implicated via orthology, IEA based on ITPA (Hsa)
- ybx1.L (Y-box binding protein 1 L homeolog): marker via orthology, IEA based on YBX1 (Hsa)
- tnf.L (tumor necrosis factor L homeolog): marker via orthology, IEA based on TNF (Hsa)
- ank1.S (ankyrin 1 S homeolog): implicated via orthology, IEA based on ANK1 (Hsa)
- il10.L (interleukin 10 L homeolog): marker via orthology, IEA based on IL10 (Hsa)
- il1b.L (interleukin 1 beta L homeolog): marker via orthology, IEA based on IL1B (Hsa)
- birc5.S (baculoviral IAP repeat containing 5 S homeolog): marker via orthology, IEA based on BIRC5 (Hsa)
- ank1.L (ankyrin 1 L homeolog): implicated via orthology, IEA based on ANK1 (Hsa)
- hamp.S (hepcidin 1 S homeolog): marker via orthology, IEA based on HAMP (Hsa)
- tcn2.L (transcobalamin 2 L homeolog): marker via orthology, IEA based on TCN2 (Hsa)
- gpx1.S (glutathione peroxidase 1 S homeolog): implicated via orthology, IEA based on GPX1 (Hsa)
- slc4a1.L (solute carrier family 4 member 1 (Diego blood group) L homeolog): implicated via orthology, IEA based on SLC4A1 (Hsa)
- tlr9.L (toll like receptor 9 L homeolog): implicated via orthology, IEA based on TLR9 (Hsa)
- ace.L (angiotensin I converting enzyme L homeolog): implicated via orthology, IEA based on ACE (Hsa)
- cfb.L (complement factor B L homeolog): marker via orthology, IEA based on CFB (Hsa)
- slc4a1.S (solute carrier family 4 member 1 (Diego blood group)S homeolog): implicated via orthology, IEA based on SLC4A1 (Hsa)
- slc11a2.S (solute carrier family 11 member 2 S homeolog): implicated via orthology, IEA based on SLC11A2 (Hsa)
- tf.L (transferrin L homeolog): implicated via orthology, IEA based on TF (Hsa)
- hamp.L (hepcidin 1 L homeolog): marker via orthology, IEA based on HAMP (Hsa)
- rbsn.S (rabenosyn, RAB effector S homeolog): implicated via orthology, IEA based on RBSN (Hsa)
- g6pd.S (glucose-6-phosphate dehydrogenase S homeolog): implicated via orthology, IEA based on G6PD (Hsa)
- tcn2.S (transcobalamin 2 S homeolog): marker via orthology, IEA based on TCN2 (Hsa)
- gh1.L (growth hormone 1 L homeolog): implicated via orthology, IEA based on GH1 (Hsa)
- tnf.S (tumor necrosis factor S homeolog): marker via orthology, IEA based on TNF (Hsa)
- epor.L (erythropoietin receptor L homeolog): implicated via orthology, IEA based on EPOR (Hsa)
- il10.S (interleukin 10 S homeolog): marker via orthology, IEA based on IL10 (Hsa)
- itpa.S (inosine triphosphatase S homeolog): implicated via orthology, IEA based on ITPA (Hsa)
- tnfrsf1a.S (TNF receptor superfamily member 1A S homeolog): marker via orthology, IEA based on TNFRSF1A (Hsa)
- slc11a2.L (solute carrier family 11 member 2 L homeolog): implicated via orthology, IEA based on SLC11A2 (Hsa)
- cfb.S (complement factor B S homeolog): marker via orthology, IEA based on CFB (Hsa)
- gdf15.S (growth differentiation factor 15 S homeolog): marker via orthology, IEA based on GDF15 (Hsa)
- gpx1.L (glutathione peroxidase 1 L homeolog): implicated via orthology, IEA based on GPX1 (Hsa)
- mthfr.S (methylenetetrahydrofolate reductase (NAD(P)H) S homeolog): implicated via orthology, IEA based on MTHFR (Hsa)
- birc5l.S (baculoviral IAP repeat-containing 5 like S homeolog): marker via orthology, IEA based on BIRC5 (Hsa)

Further genes annotated to more specific terms (237):
abcb7.L abo.2.L abo.3.L abo.4.L abop.L adamts13.L ak1.L ak1.S alad.L alad.S alas2.L alas2.S alb.L alb.S ammecr1.L ammecr1.S amn.L anapc2.L apob.L apob.S apoe.L apoe.S atp11c.L atp11c.S atrx.L
atrx.S bcl11a.L bcl11a.S brca1.L brca2.L brip1.L c1galt1c1.L c1galt1c1.S c5.L calr.L calr.S cblif.L cd36.L cd36.S cd40lg.L cd40lg.S cd59.L cd86.L cd86.S cdan1.L cfh.L cfh.S cfi.L cfi.S col1a1.L
col1a1.S ctla4.L ctla4.S cttn.L cttn.S cxcr4.L cxcr4.S cyb5a.L cyb5a.S cyb5r3.L cyb5r3.S dhfr.L dkc1.L dnase2.L epb41.L epb41.S epb42.L epb42.S ephb4.L ephb4.S ercc4.L f2.L f2.S f3.L f3.S
faap100.L fanca.L fancc.L fancd2.L fance.L fancf.L fancg.S fanci.L fancl.L fas.S gata1.L gata1.S gata2.L gata2.S gch1.L gch1.S gclc.L gclc.S gfi1b.L glrx5.L glrx5.S gpi.L gpi.S gsr.L gss.L
hba1.L hba1.S hba2.L hba2.S hbe1.L hbg1.L hbg2.L hbg2.S hbs1l.L heatr3.L hmbs.L hmox1.L hmox1.S hscb.L hspa9.L hspa9.S ifng.L ifng.S il6.L il6.S ins.L ins.S itga2.L kcnn4.L kcnn4.S
kif23.L kif23.S lars2.L lbr.L lbr.S lpin2.L lpin2.S mad2l2.S mbl2.L mthfd1.L mtrr.L nbn.L nos3.L nppb.L nppb.S nt5c3a.L palb2.L palb2.S pecam1.L pecam1.S pgk1.L pgk1.S piezo1.L piezo1.S piezo2.L
piezo2.S piga.L pigt.L pklr.L pklr.S pla2g7.L plat.L prf1.L pus1.L pus1.S racgap1.2.L racgap1.L racgap1.S rad51.L rad51.S rad51c.L ren.S rfwd3.L rfwd3.S rhag.L rhag.S rhagl.L rpl11.L rpl11.S rpl15.L
rpl15.S rpl18.L rpl18.S rpl26l1.L rpl26l1.S rpl27.L rpl27.S rpl35.L rpl35.S rpl35a.L rpl35a.S rpl5.L rpl5.S rps10.L rps10.S rps14.L rps14.S rps15a.L rps15a.S rps17.L rps17.S rps19.L rps19.S rps24.L rps26.L
rps26.S rps29.L rps29.S rps7.L rps7.S sbds.L sbds.S sec23b.L sftpa1.L slc19a1.L slc19a2.L slc19a2.S slc19a3.2.L slc25a38.L slc25a38.S slc46a1.L slx4.L sptb.L tbxas1.L tbxas1.S tgfb1.L tgfb1.S thpo.L thpo.S tmprss6.L
tmprss6.S tpi1.L tpi1.S trnt1.L trnt1.S tsr2.L tsr2.S ube2t.S vegfa.L vegfa.S xrcc2.S yars2.L

Identifier: DOID:2355
Synonyms: anaemia; anemias
Parent terms: is a hematopoietic system disease
Child terms with annotated genes: autosomal dominant tubulointerstitial kidney disease 4 (1); X-linked dyserythropoietic anemia (2); neonatal anemia (2); microcytic anemia (72); hypochromic anemia (12); pancytopenia (2); folic acid deficiency anemia (1); macrocytic anemia (16); normocytic anemia (253); Refractory Anemia (20)
